Organism: Mus musculus
Source: miEAA, miRTarBase mature

microRNAs (3):
- mmu-miR-467b-5p
- mmu-miR-467e-5p
- mmu-miR-467h

microRNA set: Sh3rf2
